Organism: Homo sapiens
Source: miEAA, miRTarBase mature

microRNAs (13):
hsa-miR-4320, hsa-miR-4503, hsa-miR-6877-3p, hsa-miR-33b-5p, hsa-miR-33a-5p, hsa-miR-6781-3p, hsa-miR-7856-5p, hsa-miR-6720-5p, hsa-miR-5004-3p, hsa-miR-6512-3p, hsa-miR-6849-3p, hsa-miR-2682-3p, hsa-miR-6819-3p

microRNA set: NADSYN1
